Organism: Escherichia coli K-12
Source: Gene Ontology annotations
Aspect: molecular function
Evidence codes: IEA electronic annotation

Genes annotated directly (1):
- yiaC (peptidyl-lysine N-acetyltransferase YiaC): enables, IEA

GO term: peptide lactyltransferase (CoA-dependent) activity
Catalysis of the reaction: (L-lysyl-[protein] + lactoyl-CoA = CoA + H+ + N(6)-lactoyl-L-lysyl-[protein].
Identifier: GO:0120300
Parent terms: is a acyltransferase activity, transferring groups other than amino-acyl groups
